# Genes with Mutations Associated with Primary Ovarian Insufficiency

Organism: Homo sapiens
Source: Enrichr library Elsevier Pathway Collection
Set type: genes taking part in a curated pathway
Resource: http://www.transgene.ru/disease-pathways/

Genes (14):
BMP15, CYP19A1, FIGLA, FOXL2, FOXO3, FSHB, FSHR, GDF9, INHA, LHB, LHCGR, NOBOX, NR5A1, PTEN
